Human rhinovirus A29 1D
Homo sapiens, Enrichr library Virus-Host PPI P-HIPSTer 2020

Set type: human proteins that interact, or are predicted to interact, with a virus or viral protein
Resource: http://phipster.org/

Genes (30):
PFAS, BAG3, TRIB3, CD55, CDK2, YWHAE, SRPK2, VCAM1, UBD, ICAM1, YWHAZ, EZR, EP300, YWHAG, LILRB1, GRB2, NPM1, YWHAB, VARS1, STAT1, YWHAQ, SFN, STAT3, CD8A, CSNK2A1,
GSK3B, SRC, BRCA1, YWHAH, FN1
